# mitochondrial tRNA methylation

Organism: Danio rerio
Source: Gene Ontology annotations
Aspect: biological process
Evidence codes: IBA biological aspect of ancestor; IEA electronic annotation

The posttranscriptional addition of methyl groups to specific residues in a mitochondrial tRNA molecule.

Genes annotated directly (1):
- trmt5 (tRNA methyltransferase 5): involved in, IBA; IEA

Identifier: GO:0070901
Parent terms: is a tRNA methylation; is a mitochondrial tRNA modification
